negative regulation of cell migration
Rattus norvegicus, Gene Ontology annotations

Any process that stops, prevents, or reduces the frequency, rate or extent of cell migration.

Identifier: GO:0030336
Synonyms: down regulation of cell migration; down-regulation of cell migration; downregulation of cell migration
Parent terms: is a regulation of cell migration; is a negative regulation of cell motility
Regulates: negatively regulates cell migration
Child terms with annotated genes: negative regulation of leukocyte migration (54); negative regulation of endothelial cell migration (103); negative regulation of epithelial cell migration (20); negative regulation of fibroblast migration (14); negative regulation of smooth muscle cell migration (51); negative regulation of neuroblast migration (1); negative regulation of trophoblast cell migration (8); negative regulation of wound healing, spreading of epidermal cells (5); negative regulation of glial cell migration (8); negative regulation of cell chemotaxis to fibroblast growth factor (4); negative regulation of fibroblast chemotaxis (1); negative regulation of metanephric mesenchymal cell migration (1); negative regulation of neuron migration (12)
Aspect: biological process
Evidence codes: IBA biological aspect of ancestor; IDA direct assay; IEA electronic annotation; IGI genetic interaction; IMP mutant phenotype; ISO sequence orthology; ISS sequence or structural similarity

Genes annotated directly (37):
- Acan (aggrecan): involved in, IDA PMID:8641562
- Arhgdia (Rho GDP dissociation inhibitor alpha): involved in, IMP PMID:20696765
- Cx3cr1 (C-X3-C motif chemokine receptor 1): involved in, IMP PMID:17114429
- Dpep1 (dipeptidase 1): involved in, ISS; IEA; ISO
- Dpysl3 (dihydropyrimidinase-like 3): involved in, IMP PMID:16181627
- Drd1 (dopamine receptor D1): involved in, IMP PMID:12688394
- Drd5 (dopamine receptor D5): involved in, IMP PMID:12688394
- Fignl2 (fidgetin-like 2): involved in, ISS; IEA; ISO
- Fuz (fuzzy planar cell polarity protein): involved in, ISS; IEA; ISO
- Hnf4a (hepatocyte nuclear factor 4, alpha): involved in, IDA PMID:12036449
- Il1rn (interleukin 1 receptor antagonist): involved in, IDA PMID:21244430
- Il24 (interleukin 24): involved in, IDA PMID:19258414
- Itgb1bp1 (integrin subunit beta 1 binding protein 1): involved in, IEA
- Krt6c (keratin 6c): involved in, ISS
- Magi2 (membrane associated guanylate kinase, WW and PDZ domain containing 2): involved in, IDA PMID:17880912
- Mctp1 (multiple C2 and transmembrane domain containing 1): involved in, IDA PMID:26195140
- Miip (migration and invasion inhibitory protein): involved in, IEA
- Mir126a (microRNA 126a): acts upstream of, ISO | involved in, ISO
- Mir145 (microRNA 145): acts upstream of, ISO | involved in, ISO
- Mir205 (microRNA 205): acts upstream of, ISO | involved in, ISO
- Pkp2 (plakophilin 2): involved in, IMP PMID:21985446
- Plxnb3 (plexin B3): involved in, IMP PMID:20696765; IBA; IEA; ISO
- Ptk2 (protein tyrosine kinase 2): involved in, IMP PMID:16899713
- Ptn (pleiotrophin): involved in, IMP PMID:17881084
- Rap2a (RAP2A, member of RAS oncogene family): acts upstream of or within, ISO | involved in, IEA
- Rap2b (RAP2B, member of RAS oncogene family): acts upstream of or within, ISO | involved in, IBA
- Rap2c (RAP2C, member of RAS oncogene family): acts upstream of or within, ISO | involved in, IBA; IEA
- Rhob (ras homolog family member B): involved in, IEA
- Serpine1 (serpin family E member 1): involved in, IDA PMID:15596522; IMP PMID:15596522; ISO
- Shh (sonic hedgehog signaling molecule): acts upstream of or within, ISO | involved in, ISS
- Sinhcaf (SIN3-HDAC complex associated factor): involved in, IBA; ISO
- Slurp1 (secreted Ly6/Plaur domain containing 1): acts upstream of or within, ISO | involved in, IEA; ISO
- Srf (serum response factor): involved in, IMP PMID:16081871
- Stc1 (stanniocalcin 1): acts upstream of positive effect, ISO
- Stk24 (serine/threonine kinase 24): involved in, ISS; IBA; ISO
- Thy1 (Thy-1 cell surface antigen): involved in, IDA PMID:15093746
- Tpm1 (tropomyosin 1): involved in, IGI PMID:15897890

Genes annotated directly: involved in, IEA; ISO (31):
Adam15, Adora3, Arid2, Bmp10, Cdh1, Cdh11, Cldn19, Cldn3, Cldn5, Dach1, Dag1, Dnai3, Dsg3, Emilin2, Epha1, Epha4, Eppk1, Foxo3, Igfbp5, Klf4, Ldlrad4, Mmrn2, Nav3, Ptprj, Ptpru,
Reck, Rnf20, Scai, Sfrp2, Tgfbr3, Zmynd8

Genes annotated directly: acts upstream of or within, ISO (20):
Abhd2 Abhd6 Abr Arap3 Bcl2 Bcr Cnn2 Drd2 Egfl7 Muc2 Nf1 Nherf1 Nisch Osbpl8 Pdgfb Rnf41 Robo4 Rras Tie1 Tmeff2

Genes annotated directly: involved in, ISO (71):
- Mif (macrophage migration inhibitory factor)
- Mir9-1 (microRNA 9-1)
- Kank1 (KN motif and ankyrin repeat domains 1)
- Nog (noggin)
- Mir9-3 (microRNA 9-3)
- Ptprt (protein tyrosine phosphatase, receptor type, T)
- Mirlet7g (microRNA let-7g)
- Mir29a (microRNA 29a)
- Afdn (afadin, adherens junction formation factor)
- Mir29b1 (microRNA 29b-1)
- Mir138-2 (microRNA 138-2)
- Ifitm1 (interferon induced transmembrane protein 1)
- Slit2 (slit guidance ligand 2)
- Dlg5 (discs large MAGUK scaffold protein 5)
- Nedd9 (neural precursor cell expressed, developmentally down-regulated 9)
- Mir29b2 (microRNA 29b-2)
- Adipoq (adiponectin, C1Q and collagen domain containing)
- Mir218-2 (microRNA 218-2)
- Mir133b (microRNA 133b)
- Ptprk (protein tyrosine phosphatase, receptor type, K)
- Mir138-1 (microRNA 138-1)
- Arpin (actin-related protein 2/3 complex inhibitor)
- Mir30c2 (microRNA 30c-2)
- Krt16 (keratin 16)
- Mir30c1 (microRNA 30c-1)
- Mir3582 (microRNA 3582)
- Mir128-2 (microRNA 128-2)
- Mir26a1 (microRNA 26a-1)
- Mitf (melanocyte inducing transcription factor)
- Podn (podocan)
- Mir1a-1 (microRNA 1a-1)
- Jag1 (jagged canonical Notch ligand 1)
- Serpinb1a (serpin family B member 1A)
- Mir214 (microRNA 214)
- Dusp22 (dual specificity phosphatase 22)
- Acvrl1 (activin A receptor like type 1)
- Cd74 (CD74 molecule)
- Mir21 (microRNA 21)
- Dusp3 (dual specificity phosphatase 3)
- Pip5kl1 (phosphatidylinositol-4-phosphate 5-kinase-like 1)
- Mir218-1 (microRNA 218-1)
- Nkx2-1 (NK2 homeobox 1)
- Mir212 (microRNA 212)
- Mir31 (microRNA 31)
- Gsk3b (glycogen synthase kinase 3 beta)
- Mir29b-3 (microRNA mir-29b-3)
- Ngfr (nerve growth factor receptor)
- Mir24-1 (microRNA 24-1)
- Stk26 (serine/threonine kinase 26)
- Eng (endoglin)
- Mir451a (microRNA 451a)
- Mir137 (microRNA 137)
- Mir9-2 (microRNA 9-2)
- Mir224 (microRNA 224)
- Mia3 (MIA SH3 domain ER export factor 3)
- Dlc1 (DLC1 Rho GTPase activating protein)
- Sfrp1 (secreted frizzled-related protein 1)
- Mir204 (microRNA 204)
- Mir1 (microRNA 1)
- Wnt4 (Wnt family member 4)
- Mir449a (microRNA 449a)
- Mir24-2 (microRNA 24-2)
- Mir133a1 (microRNA 133a-1)
- Cited2 (Cbp/p300 interacting transactivator with ED-rich tail 2)
- Limch1 (LIM and calponin homology domains 1)
- Cx3cl1 (C-X3-C motif chemokine ligand 1)
- Pten (phosphatase and tensin homolog)
- Tcaf1 (TRPM8 channel-associated factor 1)
- Tmigd3 (transmembrane and immunoglobulin domain containing 3)
- Mir128-1 (microRNA 128-1)
- Chrd (chordin)

Genes annotated directly: involved in, ISS; ISO (12):
Tp53inp1, Tbx5, Lima1, Clic4, Adarb1, Sulf1, Robo1, Gtpbp4, Bst2, Mapk15, Cyp1b1, Tmem196

Genes annotated directly: involved in, IBA (4):
Arhgap4 Diras3 Srgap1 Srgap2

Genes annotated directly: acts upstream of, ISO (5):
Mir185, Mir320a, Mir92b, Mir93, Tgfbr1

Further genes annotated to more specific terms (214):
Mir199a2, Calr, Myh9, Rin3, Mirlet7a1, Gdf15, Dcn, Myocd, Ppard, Plcb1, Il33, Serpinf1, S1pr2, Krit1, Mir15b, Abcc8, Mir665, Ilk, Adgrg1, Nfe2l2, Mir92a1, Acvr1c, Hoxa7, Ptprm, Mir499a,
Dpp4, Phldb2, Spred1, Mir19b2, Wasl, Dusp10, Bmpr1a, Hyal2, Park7, Ifnb1, Mir101-2, Gna13, Ccl25, Dusp1, Apod, Macir, Cd300a, Fas, Pik3r2, Adipor1, Ptpn23, Igfbp3, Drd4, Mir361, Lrch1,
Grem1, Arhgdib, Mir223, Apoe, Dab2ip, Mir222, C5, Timp1, Marveld3, Akt1, Mef2c, Adipor2, Ddt, Nbl1, Dll4, Nrg1, Vash1, Mir20a, Mir410, Nrg3, Tgfb1, Apex1, Mir130a, Hdac5, Mir200c,
Stap1, Mir221, Braf, Dnaja4, Mir152, Tnf, Svbp, Atp2b4, Cd200, Gpr18, Mir92a2, Ptprg, Mir16-2, Ppargc1a, Mir206, Hrg, Mir494, Atp1b2, Idh2, Mirlet7a-2, Mirlet7c-1, Rbpj, Card10, Patz1, Tafa5,
Cyp19a1, Mir125a, Erbb4, Prkg1, Mcc, Cd69, Bmerb1, Mir322, Angpt4, Mir193, Sema3a, C5ar2, Adgrb1, Ptger2, Mir322-2, Slamf8, Clasp2, Gper1, Pdcd10, Coro1c, Ripor2, Fgf2, Mir34a, Il4, Jup,
Rabgef1, Notch1, Ccl2, Mir22, Col3a1, Cxcl12, Pfn2, Emilin1, Map2k5, Mir140, Sema6d, Gdf2, Pparg, Lrp1, Stard13, Cd63, Cav1, Has1, Mirlet7b, Ccl21, Tbxa2r, Mir497, Coro1b, Synj2bp, Ccn3,
Mir182, Meox2, Gja1, Cd200r1, Mir19b1, Gcsam, Nr2f2, Aif1, Gnrh1, Klrk1, Thbs1, Mir503-2, Ada, Klre1, Hmgb1, Trib1, Hrgl1, Mir129-2, Zeb2, Sp100, Ptpn1, Stat3, Padi2, Mir101a, Ccl28,
Rhoa, Evl, Mir196a2, Mir132, Mir19a, Gstp1, Ptger4, Nexmif, Gadd45a, Sell, Cers2, Csnk2b, Cygb, Rgcc, Gpr173, Mir196a1, Tnfaip6, Mir146a, Mir503, Adora1, Il27ra, Ptprr, Mir200b, Mirlet7c-2, Cxcl13,
Gna12, Clasp1, Tnn, Rac1, Ndrg4, Mir193a, Adtrp, Mecp2, Angpt2, Tacstd2, Nodal, Ager, Apoh, Mir129-1
